Organism: Homo sapiens
Source: Harmonizome dataset Pathway Commons Protein-Protein Interactions
Set type: interacting protein
Association: protein-protein associations from low-throughput or high-throughput protein-protein interaction data
Measurement: association by data aggregation

Genes (1):
UBC

Set: ENOSF1
enolase superfamily member 1. This gene was originally identified as a naturally occurring antisense transcript to the human thymidylate synthase gene. Alternate splice variants have been described, one of which (named rTSalpha) represents an alternate 3'UTR that is complementary to the 3'UTR and terminal intron of the thymidylate synthase (TS) RNA and down-regulates TS expression. Other transcript variants (rTSbeta and rTSgamma) do not overlap the TS locus. The function of this gene appears to be primarily to regulate expression of the TS locus both via the antisense transcript as well as through the encoded proteins. [provided by RefSeq, Mar 2010] (NCBI Entrez Gene Database, 55556)
Link: http://www.ncbi.nlm.nih.gov/gene/55556
